Organism: Homo sapiens
Source: Enrichr library DisGeNET
Set type: genes associated with a disease
Resource: https://www.disgenet.org

Genes (19):
ABCB1, ACE, APOE, AXDND1, CABIN1, CMIP, HSP90AA1, IL1B, IL6, LPA, NPHS1, NPHS2, PLG, SOD2, TBC1D9, TLR3, TNF, TPT1, TRPC6

Gene set: Idiopathic Nephrotic Syndrome
